Gene list: PMC7674452-41598 2020 76891 MOESM1 ESM.xlsx-Enrichment Down-Reg genes-Unnamed 24
Species: Homo sapiens
Database: Enrichr library Rummagene signatures
Study: PMC7674452
Set type: gene sets mined from supplementary tables of open-access papers
Resource: https://rummagene.com/

Labelled down (17):
TBCC L1CAM PRKCB MED7 GAPDH NDUFA6 KIF3C IDH3A UQCRC2 TUBA4A RAB14 ATP6V1F PSMD12 ATP6V1G2 ATP6V1A ATP1B1 PJA1
